NSMF (Homo sapiens): relations recorded in MSigDB transcription factor motif sets

NSMF has its expression controlled by MAX; MAZ; MIF; MYC; RFX1; TFAP2A; ZEB1.